# primary ciliary dyskinesia 18

Organism: Rattus norvegicus
Source: Rat Genome Database disease ontology annotations
Evidence codes: ISO sequence orthology; ISS sequence or structural similarity

A primary ciliary dyskinesia that is characterized by autosomal recessive inheritance with outer and inner dynein arm defect, early infantile onset of recurrent sinopulmonary infections, male infertility, and variable occurence of situs inversus and has material basis in homozygous mutation in the HEATR2 gene on chromosome 7p22.

Genes annotated directly (1):
- Dnaaf5 (dynein, axonemal, assembly factor 5): ISO from OMIM; ISO from ClinVar PMID:17576681; ISS from MouseDO

Identifier: DOID:0110604
Synonyms: CILD18; DNAAF5-RELATED CONDITION; primary ciliary dyskinesia 18 with or without situs inversus
Parent terms: is a primary ciliary dyskinesia
